Brachionus plicatilis: curated Gene Ontology annotations
Source: UniProt-GOA
Evidence codes: ISS sequence or structural similarity

mitochondrial inner membrane (cellular component, GO:0005743)
- mt:Cyt-b (Cytochrome b): located in, ISS
